Compound: PD230897
Species: Homo sapiens
Database: Probes & Drugs

Targets (4):
- ALDH1A1 (aldehyde dehydrogenase 1 family member A1): biochemical pActivity 7.35
- AMPC: biochemical pActivity 5.7
- HTT (huntingtin): biochemical pActivity 5.2
- RORC (RAR related orphan receptor C): biochemical pActivity 5.4
